Set: activation of MAPK activity (GO:0000187)
Species: Caenorhabditis elegans
Database: WormEnrichr library Coexpression Predicted GO Biological Process 2018
Set type: genes predicted for the term from their co-expression with genes already linked to it

Genes (158):
svh-5, csnk-1, unc-96, sad-1, ags-3, abts-3, aat-5, plx-2, rcan-1, unc-36, ptb-1, lgc-39, dhcr-7, dlk-1, atgp-1, his-71, let-526, exc-5, egl-9, efn-2, dyf-6, ins-1, unc-41, mec-2, M03C11.1,
kin-29, jnk-1, pac-1, gpa-7, unc-2, atat-2, unc-83, hlh-30, nhr-3, unc-103, dsh-1, twk-13, kin-20, jmjd-3.1, sem-4, egl-15, nhx-5, acy-1, madd-2, pros-1, ckr-2, toca-1, plc-1, unc-18, tom-1,
frm-3, F10E7.9, dep-1, cpna-5, vab-3, lin-59, syd-1, rgs-1, kin-2, pmk-3, sng-1, cfi-1, sup-12, let-60, tpa-1, rbf-1, avr-14, hlb-1, bug-1, ptp-3, vab-9, slo-1, zag-1, fos-1, hda-4,
unc-14, gid-2, cmk-1, unc-129, egl-30, ace-3, goa-1, saeg-1, dyn-1, mig-10, cdk-14, hif-1, exc-7, acy-3, egl-44, egl-19, asd-2, mig-15, unc-80, aex-3, vhp-1, syd-2, camt-1, tag-180, sup-37,
zfp-1, svh-2, marc-5, apb-1, daf-19, zfh-2, egl-8, unc-9, mapk-15, sol-1, unc-43, uig-1, ldb-1, F43B10.1, obr-3, unc-6, rei-2, syx-2, fbxl-1, marc-4, feh-1, olrn-1, Y42A5A.1, apl-1, ccb-1,
C17H11.6, ptl-1, pptr-1, tax-6, ras-1, clip-1, dct-1, unc-70, F21D12.3, iff-2, sma-9, ceh-48, gbb-1, jph-1, unc-73, rfip-1, unc-13, ckk-1, gar-3, unc-10, eat-16, gpcp-1, snf-11, cdka-1, klc-2,
nlg-1, shn-1, lin-14, sqst-1, mef-2, ric-3, dyc-1, ccch-1
